spermidine metabolic process
Arabidopsis thaliana, Gene Ontology annotations

The chemical reactions and pathways involving spermidine, N-(3-aminopropyl)-1,4-diaminobutane.

Identifier: GO:0008216
Synonyms: spermidine metabolism
Parent terms: is a polyamine metabolic process
Child terms with annotated genes: spermidine biosynthetic process (10); spermidine catabolic process (3)
Aspect: biological process
Evidence codes: IBA biological aspect of ancestor; IDA direct assay; IEA electronic annotation; IMP mutant phenotype

Genes annotated directly (5):
- AT2G25150 (HXXXD-type acyl-transferase family protein): involved in, IEA
- CYP98A8 (cytochrome P450, family 98, subfamily A, polypeptide 8): acts upstream of or within, IMP PMID:19779199
- SDT (spermidine disinapoyl acyltransferase): involved in, IEA
- CYP98A9 (cytochrome P450, family 98, subfamily A, polypeptide 9): acts upstream of or within, IDA PMID:19779199 | involved in, IBA
- DHS (deoxyhypusine synthase): involved in, IBA

Further genes annotated to more specific terms (13):
ADC1, ADC2, AT3G17717, AT3G25570, AT5G15950, BUD2, PAO2, PAO3, PAO4, SAMDC, SPDS1, SPDS2, SPDS3
